GO term: anterior/posterior axon guidance
Species: Canis lupus familiaris
Database: Gene Ontology annotations
Description: The process in which the migration of an axon growth cone is directed to a specific target site along the anterior-posterior body axis in response to a combination of attractive and repulsive cues. The anterior-posterior axis is defined by a line that runs from the head or mouth of an organism to the tail or opposite end of the organism.
Identifier: GO:0033564
Synonyms: anterior-posterior axon guidance; anterior/posterior axon pathfinding
Parent terms: is a axon guidance
Aspect: biological process
Evidence codes: IBA biological aspect of ancestor; IEA electronic annotation

Genes annotated directly (2):
- UNC5A (unc-5 netrin receptor A): involved in, IEA
- UNC5B (unc-5 netrin receptor B): involved in, IBA; IEA
